# Ceroid lipofuscinosis neuronal 2

Organism: Homo sapiens
Source: Enrichr library Rare Diseases AutoRIF Gene Lists
Set type: genes associated with a disease
Resource: https://amp.pharm.mssm.edu/geneshot/

Genes (205):
SLC2A1, C9orf72, BACE1, ARSG, NGF, CASP1, HTT, F2, BCL2L1, CLN5, ARC, CA2, FOS, TLR4, PTP4A2, ZDHHC9, NEFM, RAPGEF1, ARSB, SPN, STXBP1, PPT1, CRB1, SCT, SNAP25,
TFEB, DNAJC5, CA4, GAMT, CAP1, HEXA, C6, PSEN1, CASP9, CAV2, GFAP, OSTM1, CD68, CALB2, TSC2, CRMP1, PEMT, CERS2, VPS35, TRH, CCK, NAGLU, SERPINA1, PSAP, SCP2,
TERT, SLC1A3, SPIB, UQCRC2, MYC, NPC2, H2AZ1, SLC22A12, SRC, CTSH, NUCLEOLIN, BCL2, SPG11, SCARB2, SNX4, CHAT, CA1, UGT8, NR4A1, NAIP, SNCA, MIA, PGD, BTG2, TNF,
POMC, IDUA, BCR, ADA, SV2A, PANK2, CEL, GAP43, PKD1, ZDHHC8, MFSD8, UBQLN2, NPHS1, DAP, GRN, CLN6, CTSZ, FGG, ZDHHC15, PKD2, SMN1, CDKN1A, SLC39A7, CLN3, GALNS,
GPI, CD4, RHO, SQSTM1, SEMA3A, PSEN2, CBS, COL11A2, SMN2, IGF2R, AKT1, RILP, MECP2, PAPPA, PDC, LRP1, PALM, GABBR1, CD36, PRKN, APP, CTSF, IL4R, HRAS, CERS1,
TLE5, DEGS2, CTSD, SRM, GALE, CLN8, CA3, PPT2, LAMP2, ATP13A2, OPTN, MAK, PTPRF, ZFYVE26, GRIN1, MAL, CSTB, POLG, SCN1A, TPM3, CASP8, WFS1, C2, CLC, S100B,
ACP2, CNTF, SCN8A, SRI, SETX, CD14, THADA, CAMK2A, MARS1, VCAN, DNMT1, H3-3A, SLC2A9, HEXB, FAP, CISD2, HP, FA2H, MARCO, GUSB, DUSP2, M6PR, HOOK1, COL9A2, TOX,
REN, SMPD1, TMEM106B, EPM2A, ERG, RPE, PLTP, VDAC1, NPC1, TPP1, APCS, SPG7, CASP3, RLF, PARP1, PTTG1, BNIP3, MT-ATP6, LAMP1, BAX, GM2A, CERS6, VIM, LUM, HES5,
CCN1, AGA, SLC1A2, HFE, MTOR
